MIDAZOLAM HYDROCHLORIDE
Homo sapiens, DSigDB

Evidence: approved drug, PubChem bioassay activity

Targets (23):
- AR (androgen receptor): Potency 13.4481 uM
- ATAD5 (ATPase family AAA domain containing 5): Potency 26.6032 uM; ATAD5 Potency (uM) 26.6032 uM
- ESR1 (estrogen receptor 1): Potency 11.8832 uM; ER Potency (uM) 12.3481 uM
- GABRA1 (gamma-aminobutyric acid type A receptor subunit alpha1)
- GABRA2 (gamma-aminobutyric acid type A receptor subunit alpha2)
- GABRA3 (gamma-aminobutyric acid type A receptor subunit alpha3)
- GABRA4 (gamma-aminobutyric acid type A receptor subunit alpha4)
- GABRA5 (gamma-aminobutyric acid type A receptor subunit alpha5)
- GABRA6 (gamma-aminobutyric acid type A receptor subunit alpha6)
- GABRB1 (gamma-aminobutyric acid type A receptor subunit beta1)
- GABRB2 (gamma-aminobutyric acid type A receptor subunit beta2)
- GABRB3 (gamma-aminobutyric acid type A receptor subunit beta3)
- GABRD (gamma-aminobutyric acid type A receptor subunit delta)
- GABRE (gamma-aminobutyric acid type A receptor subunit epsilon)
- GABRG1 (gamma-aminobutyric acid type A receptor subunit gamma1)
- GABRG2 (gamma-aminobutyric acid type A receptor subunit gamma2)
- GABRG3 (gamma-aminobutyric acid type A receptor subunit gamma3)
- GABRP (gamma-aminobutyric acid type A receptor subunit pi)
- GABRQ (gamma-aminobutyric acid type A receptor subunit theta)
- MDM2 (MDM2 proto-oncogene)
- MDM4 (MDM4 regulator of p53)
- NR1H4 (nuclear receptor subfamily 1 group H member 4)
- NR3C1 (nuclear receptor subfamily 3 group C member 1): Potency 16.9301 uM
